microRNA set: mir-4782
Organism: Homo sapiens
Source: miEAA, miRBase Family precursor

microRNAs (1):
hsa-mir-4782
